# autosomal recessive intellectual developmental disorder 77

Organism: Rattus norvegicus
Source: Alliance of Genome Resources disease annotations
Evidence codes: IEA electronic annotation

An autosomal recessive intellectual developmental disorder that is characterized by global developmental delay with variably impaired cognitive development apparent from infancy and that has material basis in homozygous mutation in the CEP104 gene on chromosome 1p36.

Associated genes (1):
- Cep104 (centrosomal protein 104): implicated via orthology, IEA based on CEP104 (Hsa)

Identifier: DOID:0081236
Synonyms: MRT77
Parent terms: is a autosomal recessive intellectual developmental disorder
